GO term: transcription export complex 2
Species: Aspergillus nidulans FGSC A4
Database: Gene Ontology annotations
Description: A protein complex that couples SAGA-dependent gene expression to mRNA export at the inner side of the nuclear pore complex (NPC). The TREX-2 complex is tethered to the inner side of the NPC via the nucleoporins Nup1 and Nup60; in S. cerevisiae it contains Sac3p, Thp1p, Sem1, Sus1p and Cdc31p.
Identifier: GO:0070390
Synonyms: Sac3-Thp1-Sus1-Sem1-Cdc31 complex; TREX-2 complex
Parent terms: is a nuclear protein-containing complex
Aspect: cellular component
Evidence codes: IBA biological aspect of ancestor

Genes annotated directly (1):
- ANIA_07726 (protein sac3): part of, IBA
